Organism: Escherichia coli K-12
Source: Gene Ontology annotations
Aspect: biological process
Evidence codes: IBA biological aspect of ancestor; IDA direct assay; ISS sequence or structural similarity

Genes annotated directly (6):
- metE (cobalamin-independent homocysteine transmethylase): involved in, IDA PMID:8572314; IBA
- metF (5,10-methylenetetrahydrofolate reductase): involved in, IBA
- metH (cobalamin-dependent methionine synthase): involved in, IDA PMID:8572314; IDA PMID:8652590; IBA
- metL (fused aspartate kinase/homoserine dehydrogenase 2): involved in, ISS
- mmuM (homocysteine S-methyltransferase): involved in, IBA
- thrA (fused aspartate kinase/homoserine dehydrogenase 1): involved in, ISS

Further genes annotated to more specific terms (2):
asd metA

GO term: L-methionine biosynthetic process
The chemical reactions and pathways resulting in the formation of L-methionine, the L-enantiomer of (2S)-2-amino-4-(methylsulfanyl)butanoic acid.
Identifier: GO:0071265
Synonyms: L-methionine anabolism; L-methionine biosynthesis; L-methionine formation; L-methionine synthesis
Parent terms: is a sulfur amino acid biosynthetic process; is a L-methionine metabolic process; is a aspartate family amino acid biosynthetic process
Child terms with annotated genes: 'de novo' L-methionine biosynthetic process (2); L-methionine salvage (2)
